GO term: peptidoglycan transport
Species: Danio rerio
Database: Gene Ontology annotations
Description: The directed movement of peptidoglycans, a class of glycoconjugates found in bacterial cell walls, into, out of or within a cell, or between cells, by means of some agent such as a transporter or pore.
Identifier: GO:0015835
Synonyms: murein transport
Parent terms: is a nitrogen compound transport; is a carbohydrate derivative transport
Aspect: biological process
Evidence codes: ISS sequence or structural similarity

Genes annotated directly (1):
- slc15a2 (solute carrier family 15 member 2): involved in, ISS
